response to gravity
Mus musculus, Gene Ontology annotations

Any process that results in a change in state or activity of a cell or an organism (in terms of movement, secretion, enzyme production, gene expression, etc.) as a result of a gravitational stimulus.

Identifier: GO:0009629
Synonyms: response to gravitational stimulus
Parent terms: is a response to abiotic stimulus
Child terms with annotated genes: detection of gravity (2)
Aspect: biological process
Evidence codes: IEA electronic annotation; IMP mutant phenotype; ISO sequence orthology

Genes annotated directly (4):
- Stx1a (syntaxin 1A (brain)): involved in, ISO; IEA
- Fos (Fos proto-oncogene, AP-1 transcription factor subunit): involved in, IEA
- Mstn (myostatin): involved in, IEA
- Nox3 (NADPH oxidase 3): acts upstream of or within, IMP PMID:12434016; IMP PMID:15501603

Further genes annotated to more specific terms (1):
Otop1
